304 min post first-cleavage Ce
Caenorhabditis elegans, WormBase development annotations

The time period encompassing the 304th minute post first cleavage at 20 Centigrade with respect to Sulston's lineage tree.

Identifier: WBls:0000415
Parent terms: is a occurrent; is a C. elegans life stage occurring during enclosing embryo; part of enclosing embryo Ce

Genes expressed at this stage: WBPaper00040986 (72):
alr-1 ama-1 attf-4 B0310.2 C25D7.10 C50F7.5 cdc-5L ceh-16 ceh-21 ceh-32 ceh-41 ceh-43 ceh-6 cep-1 cnd-1 dhhc-10 die-1 dpy-31 dsl-1 eef-1A.1 egl-27 egl-5 elt-1 elt-6 eor-1
F16B12.6 F21D5.9 fkh-4 gadr-1 ges-1 glp-1 lin-11 lin-26 lin-32 lin-39 lsy-27 mab-5 madf-10 mir-57 mnm-2 moe-3 myrf-2 nfyb-1 nhr-171 nhr-23 nhr-25 nhr-49 nhr-68 nhr-69 pal-1
pbrm-1 pgp-3 pha-4 pros-1 R144.3 rad-54.L2 rbm-26 saeg-2 sdz-28 sma-9 sup-37 swsn-7 T22C8.3 tbx-11 tbx-8 tbx-9 tlp-1 tps-2 ttx-3 unc-130 vab-7 zip-8
